SNX17 (Homo sapiens): relations recorded in curated interaction databases

SNX17 interacts with ABL1 (IntAct) [PMID 17474147]; ACE2 (BioGRID) [PMID 33436498]; ANXA2 (BioGRID) [PMID 21963895]; APOA1 (IntAct) [PMID 33845483]; APP (IntAct/BioGRID) [PMID 23382219, 32814053]; ATG9A (BioGRID) [PMID 34369648]; CCNF (BioGRID) [PMID 33729478]; CDC42 (BioGRID) [PMID 31871319]; CEP170 (IntAct/BioGRID) [PMID 26638075]; COPZ2 (BioGRID) [PMID 33961781]; CRK (IntAct) [PMID 17474147]; DAB2IP (IntAct/BioGRID) [PMID 28514442]; DUSP1 (BioGRID) [PMID 27432908]; FOXO1 (IntAct/BioGRID) [PMID 25609649]; FRMD6 (IntAct/BioGRID) [PMID 26186194, 28514442]; FYN (IntAct) [PMID 17474147]; GGA3 (BioGRID) [PMID 26935970]; GMPR2 (IntAct/BioGRID) [PMID 26186194, 28514442, 33961781]; GPRC5C (IntAct/BioGRID) [PMID 28514442]; GRB2 (IntAct) [PMID 17474147]; HAVCR1 (BioGRID) [PMID 29742433]; HAVCR2 (IntAct/BioGRID) [PMID 28514442]; HNF1A (BIND) [PMID 14988562]; HNF4A (BIND) [PMID 14988562]; HOXC8 (IntAct/BioGRID) [PMID 32296183, 33961781].
SNX17 interacts with HRAS (IntAct/DIP/BioGRID) [PMID 21512128, 23382219, 30639242]; IFITM3 (BioGRID) [PMID 34709727]; IL20RA (IntAct/BioGRID) [PMID 28514442, 33961781]; INSR (BioGRID) [PMID 23382219]; ITGB1 (BioGRID) [PMID 26935970]; KCNE3 (BioGRID) [PMID 33961781]; LDLR (BioGRID/HPRD) [PMID 12169628]; LRP1 (BioGRID/HPRD) [PMID 12169628]; LRP2 (BioGRID) [PMID 12169628]; LRP8 (BioGRID/HPRD) [PMID 12169628, 24705369]; MANSC1 (IntAct/BioGRID) [PMID 28514442, 33961781]; MAP7 (BioGRID) [PMID 33961781]; MOV10 (BioGRID) [PMID 22658674]; MRAP2 (IntAct/BioGRID) [PMID 28514442]; MTM1 (IntAct/BioGRID) [PMID 25659891, 27432908, 27880917, 28514442, 33961781]; MYC (BioGRID) [PMID 29467282, 30415952]; NAXE (BioGRID) [PMID 33961781]; NCK1 (IntAct) [PMID 17474147]; NCR3LG1 (IntAct/BioGRID) [PMID 28514442]; NDUFB6 (BioGRID) [PMID 35271311]; NPDC1 (IntAct/BioGRID) [PMID 26186194, 28514442, 33961781]; NTRK1 (BioGRID) [PMID 23382219]; NXF1 (BioGRID) [PMID 22658674]; PAPSS2 (BioGRID) [PMID 35831314]; PARM1 (BioGRID) [PMID 33961781].
SNX17 interacts with PGM3 (BioGRID) [PMID 35831314]; PIK3R1 (IntAct) [PMID 17474147]; PITRM1 (BioGRID) [PMID 33961781]; PLCG1 (IntAct) [PMID 17474147]; POLR3H (BioGRID) [PMID 33961781]; PRKN (BioGRID) [PMID 35256949]; PSD4 (BioGRID) [PMID 33961781]; RAB5A (BioGRID) [PMID 34079125]; RAB7A (BioGRID) [PMID 34432599]; RABAC1 (IntAct/BioGRID) [PMID 32296183]; RHEX (IntAct/BioGRID) [PMID 26186194, 28514442, 33961781]; RHOU (BioGRID) [PMID 31871319]; RIGI (BioGRID) [PMID 32513696]; RIN1 (IntAct/BioGRID) [PMID 32296183]; RLIM (IntAct/BioGRID) [PMID 21988832]; RNF128 (IntAct/BioGRID) [PMID 32296183]; SELP (BioGRID/HPRD) [PMID 11237770, 23382219]; SEZ6 (BioGRID) [PMID 33961781]; SEZ6L (BioGRID) [PMID 33961781]; SKIL (BIND/IntAct/BioGRID/HPRD) [PMID 15231748]; SLC1A1 (IntAct/BioGRID) [PMID 28514442, 33961781]; SNX5 (BioGRID) [PMID 35831314]; SPATA6 (BioGRID) [PMID 33961781]; SRC (IntAct) [PMID 17474147]; STXBP2 (BioGRID) [PMID 35831314].
SNX17 interacts with TMEM74 (BioGRID) [PMID 33961781]; TPCN2 (IntAct/BioGRID) [PMID 28514442]; TRIM67 (BioGRID) [PMID 36215168]; TSPAN3 (IntAct/BioGRID) [PMID 26186194, 28514442]; UMPS (BioGRID) [PMID 35831314]; VIPR2 (IntAct/BioGRID) [PMID 28514442, 33961781]; VLDLR (BioGRID/HPRD) [PMID 12169628]; VWC2L (BioGRID) [PMID 33961781]; XPO1 (BioGRID) [PMID 26673895].